Mast cells, Retina
Homo sapiens, singleCellBase

Papers: Single-cell transcriptomics of the Human retinal pigment epithelium and choroid in health and macular degeneration
Tissue: Retina

Markers, PMID 31712411 (2):
KIT, PTPRC
